Term: adrenal gland (part 3 of 3)
Species: Sus scrofa
Database: TISSUES (Jensen lab), experiments channel; confidence from 1 to 5
Description: Either of a pair of complex endocrine organs near the anterior medial border of the kidney consisting of a mesodermal cortex that produces glucocorticoid, mineralocorticoid, and androgenic hormones and an ectodermal medulla that produces epinephrine and norepinephrine.
Identifier: BTO:0000047
Parent terms: is a endocrine gland; is a viscus
Aspect: BrendaTissueOBO

Genes annotated directly: confidence 1, Array, continued:
TCN2, PLXNA1, PIP4P1, SCCPDH, ADAMTS10, CAMSAP2, UBALD2, EEF2, IRAK3, SLC25A43, FUNDC1, NREP, ST3GAL2, EMG1, DUSP4, TMEM185A, GPC3, FCF1, KHDC4, KDM4A, ISM1, MTHFD2, CHMP3, MMP2, PLEKHG2,
TEX10, KATNIP, F1RW79_PIG, PARM1, HINT1, PCIF1, SCRN3, ZNF281, ATIC, PLAA, PRXL2C, CD79A, TMEM184B, NOVA1, TRMT6, ME1, UTP25, STAG2, MARF1, LOC100514909, PABPC1L, KMO, CREBBP, WBP11, NMUR2,
CABIN1, SLIT2, TSKU, PRRG1, ANKRD13C, KLHL2, ENTPD4, ABAT, IAH1, SAP130, HEXD, WARS1, TMED4, ZNF609, ATG5, LDHD, STK35, TESK1, BCL2L11, NACC1, CTSV, NUP214, MMP16, SH3BP5L, LCORL,
NIPSNAP1, I3LLG5_PIG, MAP3K21, SLC30A4, OGN, GPAA1, DHDDS, C2orf88, CNOT11, CENPM, IL17D, ATF3, ARPC4, TNRC6C, SH3YL1, SPRY2, LOC100624329, VPS8, GTF2A1, TRAP1, HDAC6, ARRB1, TMEM231, USP3, IKZF3,
SNX29, TINF2, RIF1, MICAL2, GHR, MIR185, FAM199X, FBP1, PFKFB2, MAP4K4, A0A5G2QED1_PIG, HNRNPAB, CD34, MAPKAPK2, EHBP1, RPAP2, ETS1, USP13, FOXO4, CAMK2D, TTLL10, PTPN9, UTP23, EYA1, ELN,
ARIH2, SYT11, NGEF, HNRNPH3, PON2, SLC6A6, METTL9, ATP1B2, KCTD1, ALDH3A2, MTSS2, RAPGEF2, TIPARP, RNF125, WDR47, USP19, FOXN2, MYO6, SLC71A1, BOD1, LRCH1, RAB8B, ST6GALNAC2, MMAB, HLCS,
DNAJC27, PHTF2, GLCE, NKRF, FARSB, SPI1, LRCH2, CALCOCO1, ANAPC2, CREB3, PGP, SPOP, NDUFB2, SLMAP, HSF2, ACAA2, NHERF2, NOP53, PDK4, PSKH1, TRAM1, SVEP1, MYNN, ZMYND8, FEN1,
ZBTB10, LRCH4, CLYBL, PIK3IP1, OTULIN, SETBP1, SCFD1, HMGCL, PLEKHA8, SLC7A2, ARID1A, UPF3B, UBE4B, TOX4, MPDU1, MIMS2, ENDOD1, TMEM70, ACVR2B, TMEM67, GK, KDM3A, EBF3, FRMD4B, WWTR1,
ANKRD16, SLC43A2, IL17B, DDX1, SPRYD4, CAVIN3, FNDC4, RARS1, EML4, CDC5L, CYBB, RPL14, ZNF711, KLHL3, NAXE, MAN1A1, ESF1, WDR55, TAOK3, BRCA1, TRPM7, SLC6A17, EGLN1, ATP8A1, COQ2,
LACTB, DYNC2H1, ARHGEF11, LOC100524144, SRCAP, DDX21, KLHDC10, PARVA, PFDN2, RARS2, ZBTB44, LOC100152536, SLC25A4, FAM135A, ATP2A3, PECR, CHST11, NAALAD2, ssc-miR-30a-5p, ANKRD44, A0A286ZS34_PIG, EFNA1, ANKRD28, IL17RA, JUP,
VBP1, NDUFB6, ACKR2, C1orf21, USP37, AGPAT4, SLC50A1, ARMCX3, IVNS1ABP, FAABTP, SBDS, ACADL, SLC30A5, IFI44, CUX2, SMARCAD1, TADA1, CGRRF1, EIF4EBP1, CYGB, TRIM44, CHPT1, FANK1, PHLPP1, NAA10,
HIBADH, ITGA10, CSF1, ANKRD27, BCKDHB, SLC10A7, EPDR1, GPR155, GRSF1, HECTD4, NASP, RCBTB2, DNAJC16, HP1BP3, ESYT1, MPDZ, HK1, HAS1, ST7, HEBP1, CDC42EP4, CDK19, STAT2, ALDH1A2, AHCYL1,
GAB1, GLCCI1, MBD2, BRICD5, ALAS2, PHKA1, EPHA5, ADAM12, DUSP10, JCAD, ORAI3, PAN2, PGAP3, ATL3, RBCK1, TUFM, POLI, UBE2W, WDR20, ATP11C, GDPD5, ZDHHC17, PPP2R2A, AHNAK, OAF,
FNDC3A, PBXIP1, SLC16A12, RAB11A, BABAM1, ZNF280B, DUSP16, USP12, ARL9, CLPTM1, CASC3, RUNX1T1, GPRC5B, PRR13, GALNT1, ADK, TPST2, MFGE8, AMOT, INSIG1, TVP23C, LIMS1, GFPT1, IQSEC1, SEC61B,
IRF9, SLC35B1, KREMEN1, RIGI, KDELR3, SYCE2, NUP155, UBE2A, TTC31, TMEM278, LOC110257159, VAMP4, EP300, NUP188, F1RXG7_PIG, TMEM127, NSFL1C, USO1, MAP2K4, ABITRAM, GSTO1, TRIP11, MAP3K2, RBBP5, RHEB,
THAP12, UQCRC1, FEZ2, OAS2, GBA2, FAM89A, APCDD1L, SNRNP48, ACP2, MEIS2, TNS1, TAP1, CD3D, EPHX2, NOC3L, SLC25A32, OXR1, ALS2, ELMO2, AIFM1, CEP97, OSBPL6, MARCHF5, MYO9A, PTGER3,
LRRC8A, VIRMA, ERGIC1, PARD3B, MAML3, EOGT, ERN1, HDAC7, HMBS, PLA2G2C, ARMH3, ZHX1, DAG1, SVIL, EPC2, PSMB3, SRBD1, GPANK1, ISLR, NDUFAB1, PIK3AP1, NLRP12, PPP6R3, ASCC1, SMC1A,
SH3BGRL, APH1A, CAPZA1, FADS2, LAMB2, LSG1, LCP1, ATP13A3, SIK1, HMOX1, INPP5J, PPFIBP1, SGF29, RPS6KA5, DGUOK, ASPDH, FGL2, SEC23IP, ITGB1, UBXN2B, PHF2, EP400, NOTCH4, FADS6, SYAP1,
TCEANC, INPP5F, AURKA, CCDC88C, PAPPA, ZZZ3, OMD, SNX7, MXI1, LPAR1, TTLL3, LOC102159861, COX6B1, PPARGC1A, TTC39C, NDUFB1, ALKBH5, MIR1224, ADSL, CLCF1, CD2, MORN4, PREX2, PTPN1, AK4,
EIF2B5, PPP2R5A, MEX3A, LOC100153366, ALG5, EDNRA, ANKRD9, ALKBH6, TBCD, CDC42SE1, RCOR1, TXNDC5, UNC50, KANSL2, WSCD1, RAB36, ZBTB22, DMXL1, UFL1, OR13G1, TBC1D23, COA4, DHX37, MAPK14, LDB1,
NAA25, DZANK1, MBP, TXNDC15, METTL1, NDUFS6, WDR25, CRLF3, SLC16A1, LOC100522401, ICMT, VCAM1, RFX3, STRN4, PRSS23, GOLGA1, SFRP1, MRPL18, ALOX5, BDP1, WDFY3, RER1, ZNF75D, ARHGAP21, CPSF6,
CD9, PPIL4, PLEKHM2, DAGLA, NCOA2, NHSL1, DGCR2, PDCD4, LOC100153468, TLR2, SUPT5H, ACAT2, MEGF6, RGS16, METTL16, ARHGEF12, FGF23, DDX47, SPTLC1, PAQR9, PDE1A, RPL35, MLH1, CD63, GRAMD1A,
ABCF1, USP8, SH3PXD2A, NDUFS1, BMP6, RWDD2A, PTGES, NUDC, CDKAL1, MYLK, SUPV3L1, EMILIN2, ANKRD52, RBMS1, SIDT2, CAPN7, INTS9, NSL1, LOC100513517, UFM1, SPAG1, MTERF3, ZRANB2, CIAO2B, GALM,
CHN1, PIM1, RMP64, LOC100521562, LOC102158693, ING4, PPP6R1, DIABLO, ANAPC1, NDEL1, CASK, AKAP17B, HOXD8, NFYB, ARID4A, PLIN2, PSME2, PEX11A, RIPK2, BSCL2, ARAF, C1orf74, ASXL2, SYN2, PDK3,
UBE2Q1, SHANK1, SCAND1, BCL11A, ANKRD13A, CEBPG, A0A5G2RHI4_PIG, SUFU, KCNMA1, ABTB3, AGO1, FMR1, PPP1R16B, RPL7, VPS35, CALCRL, STK17B, XRN1, PDZK1IP1, PAN3, SGMS1, UBE2D4, SLC7A8, STK3, JADE3,
IFT172, PTGES2, YAP1, LOC100153205, LOC100524431, ATXN7, SUPT4H1, MEGF9, GRK3, AP3S2, ANAPC5, PFKFB3, ITPK1, ITSN1, HOXB3, UBXN1, NBEAL1, ACBD5, MTIF2, ITGA3, POLR3A, EZR, MGAT4C, CHMP4B, BCAP31,
PRPF40A, JPT2, TRADD, CLUH, NEK7, VWA5B2, ACTL6A, NCS1, SLA2, ERLIN2, PXMP4, SPAST, LXN, KIFAP3, DCAF8, JUNB, VAMP2, COL8A1, RC3H1, LRRC58, MOV10, TAF5L, CEP43, NCBP3, CBR4,
PI15, TMTC4, PAK1, KIRREL1, LEO1, PCBP4, SFXN3, TRIAP1, LOC100512210, SEPTIN5, RALGDS, KIF1B, PRDM4, TAOK2, KIF16B, DET1, BTBD8, MAPKAPK3, STX3, PERP, ARHGEF6, PIK3R1, PTPRK, MAPK8, CFAP97,
GULP1, TMEM144, CCDC80, RGCC, PLXNC1, PPP1R7, DSPP, NAA30, FOXP3, SMC4, RAP2C, MRPS18A, ALMS1, AGL, UBQLN4, SLC16A9, EEFSEC, PRM1, DLAT, NEIL3, CEP164, MLF2, TRIM8, NUS1, PFKL,
ATXN3, PRRT3, DNM3, F8A1, CH25H, RAB27A, VTA1, DENND4A, PECAM1, SLC25A27, PES1, MRPS6, HIBCH, BRIX1, TM2D3, NCK1, A0A287B6P1_PIG, ANGPTL2, CHSY1, SNAP91, DNTTIP2, LRRTM4, FBXL4, BAG5, PLEKHO1,
GUCD1, COL12A1, IKZF4, VMP1, NNAT, UROS, F1RHI4_PIG, QRICH1, IARS2, NDUFA8, ST7L, NUTF2, FMOD, PCYT1A, CD99L2, MSL2, HOPX, FRRS1, RBM10, SPO11, TCAF1, PELI2, CDKN2B, ASCC3, TPM1,
SUDS3, RNF149, PTPN4, ASH2L, GPRASP3, SYPL1, ZMYM4, ICA1L, HERC1, AGFG2, IFNGR1, ENTR1, ARSL, GYPC, RIC3, GNB2, FGFR1, RNASE1, LOC100152710, TRIT1, VPS52, SIK3, SRD5A1, ARL6, ACADSB,
PDCD1LG2, TMEM39A, HSD11B1, ECM1, ETS2, ERMP1, TMED5, PSMD1, SCG3, ATP5MK, BLZF1, PSME1, SLC25A11, VMA12, SDF4, FOXN4, CYRIA, LHFPL4, DACT2, NFYC, DARS1, SOS1, SOD2, WDR43, ANAPC10,
MAP1B, ZNF239, SLC33A2, ANAPC15, RNF224, PDAP1, CD86, FAM120C, PRKN, PAG1, GPBP1L1, DPCD, HEATR5A, SETD3, SCAI, INTS7, SNRNP200, MED12L, AEBP2, ATP6V1G2, PHF11, FIP1L1, RUNX3, KDM6A, C3,
DNAJC15, BAX, MAPK6, NXT2, DNASE1L3, CMAS, POLR3F, SLC16A5, STX7, AP5S1, TPRA1, SOX17, RNF139, RPP40, NUAK1, RNF114, TOX3, ORMDL2, PTPRD, ASAH1, SERPINF1, ADGRD1, ASPNAT, HEPACAM2, RCOR3,
TNFRSF12A, LTA4H, ALCAM, FAM114A1, DNAJB2, STX6, ROCK1, MAZ, GLMN, ZXDC, VPS4B, MIR574, ESYT2, MSI2, CDKN1B, PDPK1, PHF1, HDGF, LMAN1, RNF170, F1RN91_PIG, PTPN14, WDR4, ODR4, FYRD1,
SMG7, PPIE, SLC35D3, SERTAD1, LRP11, SNW1, SCPEP1, CALCOCO2, HDDC3, PDE5A, PARP4, TENM1, COG6, GARRE1, SPATS2L, DCUN1D4, ACO1, TMEM222, BMI1, STK36, TMX1, ERH, GIT2, UGGT1, ZYG11B,
CCDC93, PIEZO2, RABAC1, EXOSC10, PAFAH2, CARF, CAPZA2, MFAP3, USPL1, SMAD3, ZGPAT, TAPBPL, NEO1, NXPE3, DCTPP1, SENP5, PRPF6, TMEM115, FAM171A1, UAP1, TMEM263, BACH2, ARRB2, MVK, SLC11A1,
INPP5B, RAN, TMBIM4, SEC24C, TCP11L2, PHF8, SERBP1, TMEM243, ZNF436, DPP10, CDKN2C, AGA, GALR3, MCM3AP, MLXIP, TRUB1, PRPS1, FBXW5, RNF111, MARK4, LUC7L, DOK1, UHRF2, APPBP2, RTL1,
RPF2, MIR192, EEF1D, PLEKHA6, SERPINB8, GFRA1, MED23, LITAF, MATN4, DENND1B, CREBRF, THRA, CPEB3, SLC30A8, GPR137B, VPS11, CAMK2G, PCDH17, AOPEP, SIKE1, IKZF2, EFTUD2, KLHL13, TBC1D9, KATNA1,
ARF6, PCBD1, PLEKHF1, RNF152, CCDC149, CP, DCTN5, DCAF6, FBH1, GNL2, EIF2B1, HYCC2, ATP1B3, MIR342, PEX19, ATP9B, SLC10A3, DHFR, SEC23A, RBBP6, OLFM3, DPH5, MRPL50, LOC110255204, STX2,
CEP41, CINP, SYNPO2L, PLAGL1, ABCC3, CELSR1, A0A287B4H3_PIG, DGCR8, NME4, ERGIC3, MICAL3, ERI3, CAPN15, RNF19A, SHQ1, TMA16, PANK2, POP7, TNFRSF18, RAD21, TOMM34, TTI1, ICE1, PPP1R12B, FREM2,
NECAP2, ACAD11, BTG3, DIP2B, TADA2B, ZFAND5, NBL1, PTPN12, NECTIN3, ITGBL1, CWC22, AGPS, LRRFIP1, ACVR1, RIT1, IRF6, ANXA6, PAF1, SCAF11, TM4SF18, ANAPC13, MRAS, AMT, COG8, GAK,
SH3RF1, CYP51A1, BRPF1, FCN1, FICD, OXSM, P3H2, A0A287B6B5_PIG, KCNJ8, SYNJ1, TMEM135, STAMBP, NAP1L1, NUBP1, MYSM1, AKAP10, SIN3A, FAM20B, NFKBIL1, LYVE1, FGF14, CDC14A, DUSP3, NBN, CHURC1,
SAMD8, SYTL2, CD58, NLK, LNPK, CASP3, FYTTD1, AMFR, ASAP2, ST3GAL1, RAB15, OXSR1, MIR7-2, CFH, RAB13, EIF3D, POLR3GL, PHF12, RPL3, TMEM245, DYNLT1, VSIG4, TCTN3, VEGFC, EPG5,
GALNT11, ZFP92, IL17F, LAMTOR4, SYNGR1, MYO10, IGFBP6, EBF1, ABCF3, CWF19L1, NFKBIA, SH3D19, DYNC1LI2, POFUT4, ATP6V1C1, VPS13B, ARF5, DAAM2, TMEM63B, DUSP5, WDR7, ADAMTS13, MCMBP, DMPK, CHST10,
ZMYM5, THSD4, RERG, LOC100524855, SPART, SCN7A, TMEM260, PCCB, UPRT, PTGIS, TP53RK, NCAPG2, ABHD10, NOL3, UMPS, C20orf27, ABCG5, GADD45B, LIMD1, ING2, RAB3D, C5orf24, UFD1, KCNE1, TSPAN14,
MFAP5, VSIR, UNC80, F8, PELO, RBM4B, FILIP1L, VSTM4, C5orf30, AVPI1, SUCO, NSUN4, CRYAB, EXOSC9, NDRG1, ROGDI, SART3, DOC2A, SNX18, TMEM68, PEX13, CUL7, SUPT6H, VTI1A, PLPP4,
LMF1, FPGS, ACKR5, MDN1, SHC1, OPHN1, PDE1C, NIPAL3, PFKFB4, BBLN, TRNAU1AP, EIF2S1, TERF1, NCOA4, ERAL1, MTREX, SLC60A1, PJA2, MCFD2, ACSS1, USP10, SNRNP40, KLF3, CSRP2, WWP1,
LOC100512195, ARHGEF2, KDM5B, GDAP1, RAB23, F1STV2_PIG, RAB40B, AGO4, CELF2, CHST3, TEX261, IER3IP1, PDXK, ACY1, FBXO28, FZD4, CACHD1, GRB2, DDX50, WASF2, DCAF1, EMC8, ADGB, WWP2, NDUFAF7,
ENAH, HUS1, UBL7, CDC42BPB, EMP2, WRN, GSTK1, ALDH18A1, FIS1, PPP1R1A, RBAK, HSPA12A, GLIS2, DACT1, DDX54, PDPR, COL11A2, HSD17B10, EHHADH, LOC100622780, TMEM41B, RPS8, DNAJC10, CDK16, FAM53B,
AFDN, ZNF24, B3GALNT2, SCAF8, ADAMTS2, SLC26A6, DES, NT5DC1, LEMD3, GCA, SGCD, RCSD1, STARD13, ACBD3, CEP95, ACSL1, PLEKHA3, WTAP, FBXO7, RXRB, TGFBR1, TNRC18, ZFP14, TSFM, POT1,
LARP4, HBS1L, CPD, RTCB, LOC110258642, TMTC2, THOC2, VDAC2, SMARCA4, RRAS, OSTM1, FBRSL1, HES7, PSEN2, MTFR1L, TRA2A, HAX1, CCDC126, CITED1, DXO, FCER1G, EIF3I, EN2, SPG11, SNX13,
NAA50, C1QTNF6, SLC35A2, ADCYAP1R1, GCLM, VPS37A, MAST4, PDCL3, ASB6, C1QC, PHB1, C18orf25, KIF13B, INO80, FOXO1, RAB1A, NAA15, CDK18, SSR3, ENPP4, PHETA2, C9orf72, CUTA, RPP38, MOB4,
NR2F1, TMEM184C, CXADR, DCAF11, GORAB, LCAT, FCGR2B, LRRC27, ELP5, STAB1, LRRIQ4, CTBP2, PSMD7, BPNT1, H2AC12, LMBR1, DHTKD1, PARP1, TRAPPC4, RNF2, PAXBP1, CHMP4C, HSD11B2, JAZF1, TMEM41A,
PCDH9, UBR1, MAMLD1, CSNK1G1, PUM2, MED14, OSTC, SMU1, FLVCR1, FBXO32, GTF2I, BCR, MIR23B, SERPINE2, SPON1, ERO1B, NRBP1, SRPRB, HIF1AN, MAK16, APBB2, SNAI2, MITF, SLC30A7, CLDN1,
BEX1, VAX1, TIMM50, NKAPD1, LMBRD1, TC2N, CD276, VPS35L, EXT1, CEP192, U2SURP, TMEM165, ST6GAL2, DHX16, RBM15, C2orf76, MPPED2, TARBP1, CREB1, LOC102158088, ACE2, ATRNL1, SCMH1, ADAM10

Genes annotated directly: confidence 2, Array (1066):
ZFAND3, GET4, PRDM2, PSMB6, A0A287BDP1_PIG, NF1, ETV6, ATXN1, PKN2, BRD4, POU2F1, OPTN, STAT3, IFRD1, ARHGAP31, TGFBR2, RMND5A, ARHGAP5, MAB21L3, PRKAR2A, MAPRE2, SLA-DMA, NDUFS4, SMIM11, PTBP3,
NELFCD, AEBP1, COQ10B, HIP1, MIR328, GNG2, USP24, NT5C2, SNU13, KIT, CNGB1, RALGAPB, TNRC6A, RHOB, LPCAT3, TBC1D5, NR4A1, RPS24, STT3A, ACSS3, PPP2R1A, UQCC2, CNOT1, RSF1, APEX1,
HADH, VEGFA, LOC102165761, RTN3, TTC22, CAPN2, DUSP1, MCL1, CREM, NSD3, VPS28, PRDX1, TET2, RPS12, TPI1, PDLIM5, RPL6, KIFBP, TEK, BTBD7, SDC4, RHBDD2, RACK1, LIX1L, KDR,
STAU2, CHIC2, ACTR2, MSMO1, ARSA, TAF1, ACOX1, ISG12(A), BTRC, MRPS21, TAB2, ATRX, SLC25A28, ssc-miR-202-5p, ANTXR1, NCEH1, ALG11, DDIT3, FHL1, IDS, ANXA11, RGS4, ERCC3, GJA1, SPCS2,
TAX1BP1, SAR1A, RANBP1, TUT4, NKTR, GNAI3, CLIC4, ACLY, INPP4A, SDHA, GABARAP, SMC3, RAB5A, AIDA, CHCHD2, VCP, WAC, CACNA2D1, ZBTB20, NDUFV3, IST1, FN1, LAMA2-2, BAZ2B, NIPSNAP3A,
SMARCA5, PCK1, UCHL3, KIF5B, TSC22D1, PRELP, NRP1, MAGT1, NBR1, UBE2J1, NACA, MCCC2, IGFBP7, BANK1, CBX3, RGS2, SYNCRIP, PNRC1, GATAD2B, RILPL1, EIF5A, SEC31A, BUB3, MKLN1, CCNL2,
INHA, ILRUN, DDOST, LAPTM4B, SAP18, EPRS1, EIF2A, ARPC2, MEX3C, BCAS3, ABHD2, QDPR, OLA1, CCT3, CLINT1, CCNH, DAD1, MEA1, NMT1, SLC38A2, SLC25A5, CFLAR, ACTR1A, PPP4R3B, GBA1,
ACO2, BRD2, ATP6V1E1, ARHGAP35, MED6, CDK4, NUDT7, PPP6C, TXNDC12, FAM13A, TSN, EPAS1, LIFR, ARFIP1, CREG1, TLE4, ABCG2A, TAF9B, ABCB7, UBB, PSME3, LOC100154071, PXK, CHP1, FDXR,
THRAP3, RAPGEF4, UQCRC2, CDC42, ZFP36L2, IRS1, MRPL49, SQLE, CSNK2A2, PRNP, NCOA1, ECH1, CHMP4A, MEF2A, CYBRD1, PRKAR1A, PFN2, GRAMD1B, KLF12, DCUN1D3, HADHA, RDH12, AGTR1, RYK, HIPK1,
SRSF1, P4HA1, EXOC1, PRMT5, CERS2, HSD17B8, ITGA9, IL6ST, REV3L, RALGAPA1, AKR1A1, RNF11, TMEM45A, PTPN11, HMBOX1, CHRNA3, STAT5A, TM9SF2, JMJD1C, FBXL20, JOSD1, RAB27B, ARID2, PIAS1, TRAPPC6B,
SLC29A1, CSNK2A1, RBMX, SERINC1, FLOT1, HACD3, COPZ2, CDC73, STX5, CCN1, RAE1, CLTC, WDTC1, COL5A1, KMT2E, ENTPD1, ATN1, VAT1L, PIGA, FCGRT, NUCKS1, SF3B3, BYSL, SLC2A3, LOC100621389-5,
HNRNPUL1, ASH1L, PBX2, CD55, SLC9A6, SLA-2, LMBRD2, SC5D, LOC100739719, PPP1R2, RDX, LAPTM4A, PRP4K, DDR1, SOS2, ADGRL2, AARS1, B4GALT1, PLP2, IGF1R, CD47, BAG3, RPL19, ABHD16A, PCBP2,
KARS1, DCTN4, TFG, SGCE, ATF7IP, CSDE1, UBE2K, EWSR1, NFIB, RAPH1, SRSF6, SCARB2, MED13L, HNRNPDL, MYL12A, ZNF652, HNRNPC, AUH, ZFP36L1, ST13, ARL6IP5, MYL9, PCMTD1, UBA3, SRSF2,
PCYOX1, CREB5, MDH1, MTDH, RPL12, CHGA, PPIB, IVD, CNN3, GLUL, IDH2, STAT1, G3BP1, PRKCA, H3-3A, NEGR1, GPCPD1, PLOD2, ARNT, VDAC3, LOC100127131, IGBP1, EIF3H, YWHAH, MED28,
ASCC2, YBX3, TP53INP2, COPS3, MTCL2, SEPTIN7, RALBP1, FUBP1, QPCT, ARL6IP6, CCND2, SH2B3, TPR, SERPINE1, ZEB2, HIF1A, CYB561, GNAI2, DKC1, TBX3, TM4SF1, PAFAH1B1, EIF4A1, ANPEP, DYRK1A,
UBAP2, RDH11, PPP1R12A, TMEFF2, GRIA3, CREB3L2, KIF2A, PIP5K1A, MBNL3, PIK3C3, PDE8A, PTEN, TJP1, RPL34, WSB1, JTB, SCG2, DDX6, CDS2, SRP72, CLDND1, SREBF2, SERPINB2, GNA13, EDRF1,
SLA-DQA, MMD, GLRX5, EIF4G1, APMAP, BCLAF1, CTNNB1, HECTD2, LIPG, XPO6, PBX1, RNF144A, LYST, TAOK1, CCBE1, PDGFD, FTL, FUS, CD302, HLA-DRA, REEP3, SRSF3, PSENEN, PARG, HSP90AB1,
UBE4A, NCAM1, WDR82, FYCO1, BCAT2, ATP11B, SFMBT2, PPT1, NIBAN1, ssc-miR-150, PTDSS1, COPG1, TSPYL2, ITGAV, LCLAT1, VPS26A, HUWE1, TP53INP1, CHRNA9, NPTN, LDLRAP1, TSC22D3, TOMM20, ANKLE2, UBE2H,
RPS18, RBM47, RRP15, AIMP1, TEAD1, RNF146, CNOT6L, ATP5PB, STT3B, ECE2, TAGLN, CCSER2, FRS2, POLDIP3, HNRNPA1, POLR2F, RNF13, PABPC1, EMC4, AKAP13, CCNT2, PPP3CA, NDUFA12, CLDN10, BTBD9,
PLPP3, UBR4, PDIA6, LOC100737768, LIMCH1, ADNP, SURF4, RPS5, CNIH4, CPSF3, DAZAP2, PHLDA1, SELENOF, PNISR, SSB, PPT2, TLR3, TRRAP, ARHGEF3, ACTR3, LYPLA1, MBNL2, FXR1, PRRC2C, SRF,
AGFG1, RRAGA, CACNA1D, ZMYM3, SERPINH1, SOD1, ODF2, AS3MT, FHIP2A, HSD17B4, EXOSC7, OTUD5, FNDC3B, ARPC1A, CAV1, PIGU, STRN, RAB10, PTPN13, ATF4, ATP5MC2, YPEL5, PPIF, PTAR1, TNKS,
SLC6A8, FOXO3, LOC100519675, SLC30A6, VAMP7, ARL6IP1, ERP44, LARP1, CYLD, AGT, FRYL, PUM1, HNRNPF, GSK3B, ZNF664, PDHA1, GATA6, CALD1, MICU2, LIPA, C1QB, ARFGEF2, RNPS1, RPL8, ATP2B3,
SNTB1, UQCR10, PDCD6IP, STAM2, XPNPEP1, LOC100517166, VSNL1, A0A5G2QKX6_PIG, CAPZB, ATP6V0E1, ATG4A, STX17, HSPH1, EIF4G3, MEF2D, ITGA1, HSP90AA1, FLT1, ATXN2, C16orf72, ATAD1, COL6A2, SGPL1, PRKD3, FGFR2,
TACC1, ITPA, PRLR, CTDSPL, MAPK1, PGRMC1, ROR1, I3LBH4_PIG, PKM, GTF2A2, FERMT2, RGS5, RBKS, ATP5MC1, BCL7C, PPP3CB, GNAI1, FRMD6, BBX, DPYSL2, ZNF800, CDC27, LAMC1, SRI, ANKIB1,
BPNT2, RNF150, HPS3, HBB, BGN, RPN1, PRPF8, CCNY, RAB7A, BAZ1B, DEGS1, ATF6B, WASHC5, CLDN11, NOP58, DYNLL1, BMPR1A, ATP5IF1, USP7, IGFBP5, PTPRG, USP32, NUDT4, DNAJC3, FOXK2,
CEBPZ, ACTN1, RORA, STX16-NPEPL1, USP9X, ACTN4, SRSF7, SLC30A9, FEM1B, SGK1, CHRDL1, SLC16A10, ARHGEF9, USP25, ST3GAL3, RCAN1, VEZF1, ATRN, EIF4A2, MMADHC, MGP, BZW1, ARVCF, RNF10, QKI,
F11R, GPBP1, ZNF462, DCP1A, LRRC28, PCBP1, MRPS10, HNRNPA2B1, NCOA6, PPM1A, RPSA, EIF5, BRAF, ITGA2, RC3H2, PRKAR2B, GOT2, SOAT1, HSPE1, NR4A3, HERC2, GHITM, ITPR2, CDC45, NPC1,
EPB41L4B, PSMB1, IPO5, MDH2, TMSB4X, PI4KA, PKIG, TM9SF4, ATP6V1A, TUSC3, MACF1, FUCA1, USP30, KMT2A, CDIPT, EIF6, ADGRE5, EIF1, GPAT4, LENG8, ARRDC4, GPM6B, RND3, HMGCS1, PRKAG1,
NFE2L1, DESI2, MANEA, NR2F2, ATP6V0C, SETD7, GLT8D1, ALDH2, VPS29, CCNG1, TSPAN3, PHF20L1, SMAD4, SEC62, ABCC9, MAP4K3, BIRC6, TUBG2, CCAR1, SNX17, GYS1, ALAS1, PPM1B, GRB14, ATP6V1B2,
RPL10A, LPGAT1, ZBTB17, CCN2, FBXL5, ARF1, GOLGA7, RNF4, PCNX1, HACD2, BMPR2, SPARCL1, HTRA1, ERGIC2, PSMB4, TRA2B, SARAF, RAD23B, ANG, MGA, SLC25A3, CPNE3, DCN, COPG2, B4GALT5,
TAGLN2, AP2M1, FDFT1, PPA1, USP22, CUL3, TRIOBP, EPHX1, DROSHA, ADIPOR2, MLLT10, SLA-11, GANAB, SYNE1, DICER1, FOXN3, PPIA, C9, PAQR5, SERINC3, MAPK1IP1L, TSPYL1, SLC35F5, PLPP1, TOR1AIP1,
NISCH, RPS6, COBLL1, NR5A1, ANXA5, MORF4L2, PSMD10, LOC100515554, SLC39A9, CSTB, NUFIP2, UGDH, SLA-DRB1, ELOVL5, PHIP, APLP2, PRDX3, MAGI3, MAX, HSF4, SRRM2, MED13, MINPP1, CD164, SLC3A2,
MID1, CTSH, RPS27, BNIP3, ABCE1, LOC100158121-2, CUL1, CCNI, CALU, AP1G1, RPL5, PGAM1, LTBP1, VIM, GOSR1, R3HDM2, SLCO3A1, DNAJA1, TGM2, KCNA1, CRIM1, CAP1, CALM1, WBP1L, TNFRSF1B,
BHLHE40, ATP6V0D1, ACTR10, NID1, COX7A2L, PLS3, HSPA5, YWHAG, LAMB1, C5orf51, FBLN5, STAT5B, ACSL4, NARS1, RTL6, ALG10, HNRNPL, EIF4EBP2, SEL1L, GGN, PHYH, KLHL9, SF3A1, CCDC186, SEMA3C,
VCL, RAB14, LOC100738642, NPC2, NRAS, ECE1, EIF3K, BNIP3L, SF3B1, MRPL17, HNRNPK, PITPNA, SEC63, PGRMC2, BSG, SLC31A1, C7, PRRC2A, OXA1L, ANXA2, COPZ1, LDB2, EEF1B2, LOC100624650, MEAF6,
OGFRL1, OBSL1, UBA1, NCKAP1, MPZL1, PAK2, CNNM2, ZNF207, TXNIP, FAXC, VAPB, PAPSS2, ATRAID, TMED2, CACUL1, DNAJA2, ATP5F1A, YIPF3, OGA, LAMTOR5, ENPP1, MBNL1, FBLN1, NXF1, ACTG1,
WIPF2, SRPRA, UVRAG, TXN, ssc-miR-181d-5p, CTSC, CCT4, PDGFRA, GMFB, TMEM254, CD83, CADM1, TBL1XR1, COPA, EXOC2, SERP1, RPRD2, NDUFB8, TMEM9B, DDX17, HDAC1, TFPI2, CETN2, EMCN, CLOCK,
UBN2, YWHAQ, KRTCAP2, PHEX, ZAR1, PPP1CB, IFT52, LGALS8, TTC7B, PSAP, UBAP2L, TMEM141, DPY30, KIDINS220, DEDD, GSTA1, DPP7, BTBD3, SUCLG1, SUMO2, ESD, PTPN3, SLK, GPC6, ATP2B1,
TRIP12, DECR1, UBE2L3, CPED1, UBE2N, ATAT1, NFS1, AFF4, KANK4, ZMAT2, ZBTB7C, ABLIM1, RANBP9, LOC102164863, ATP9A, CTSB, MYH11, ZBTB38, GSTA4, DPM1, PPP2CB, PAPOLA, HSD17B12, ADD3, SHOC2,
CSTF1, RPL36AL, SUPT20H, COMMD6, MSN, MAOA, PTMA, TNKS2, GSC2, SUZ12, PPP1CC, SCD5, PTP4A1, THBS1, LOC100624648, DYNLRB1, YEATS2, PICALM, AP3M1, LIMA1, SORT1, RPS9, TOMM22, TIMP3, IDE,
TMED10, SMARCA2, A0A5G2QCF0_PIG, FBN1, LY6G5B, TM9SF3, MORF4L1, ATP5F1B, PNRC2, UTRN, IFIT5, ZC3HAV1, SYNJ2BP, AGPAT1, PSMA4, FZD5, LUM, EIF3L, DLG5, COL6A3, PLD3, HOOK3, ssc-miR-499-5p, RUFY2, ID2,
PABPN1, RBM39, MAPRE1, HSP90B1, SLAIN2, FYN, POPDC1, ARCN1, EXOC4, ATF6, COL1A2, WDR35, ZRANB1, SELENOP, NDUFV2, TAF2, MSL3, SLA-6, RFX7, HMGN4, FH, CPEB2, PDIA3, DCAF7, KCMF1,
PLCB4, SHISA5, YWHAZ, ZNF644, GLG1, DIMT1, ARFGAP3, NFE2L2, TMSB10, EI24, FAH, CYFIP2, RB1CC1, COL3A1, TUBB, A0A286ZUD7_PIG

Genes annotated directly: confidence 3, Array (75):
- ATP1A1 (ATPase Na+/K+ transporting subunit alpha 1)
- PLTP (phospholipid transfer protein)
- CYP17A1 (cytochrome P450 family 17 subfamily A member 1)
- EDNRB (endothelin receptor type B)
- ssc-miR-10a-5p
- COX2 (cytochrome c oxidase subunit II)
- BAG6 (BAG cochaperone 6)
- ND2 (NADH dehydrogenase subunit 2)
- ND4L (NADH dehydrogenase subunit 4L)
- SSR2 (signal sequence receptor subunit 2)
- YWHAB (tyrosine 3-monooxygenase/tryptophan 5-monooxygenase activation protein beta)
- ND1 (NADH dehydrogenase subunit 1)
- TIMP2 (TIMP metallopeptidase inhibitor 2)
- TMEM59 (transmembrane protein 59)
- MLEC (malectin)
- SDHB (succinate dehydrogenase complex iron sulfur subunit B)
- CCDC25 (coiled-coil domain containing 25)
- HSPD1 (heat shock protein family D (Hsp60) member 1)
- FKBP1A (FKBP prolyl isomerase 1A)
- GNAS (GNAS complex locus)
- LGMN (legumain)
- COX3 (cytochrome c oxidase subunit III)
- STMN2 (stathmin 2)
- ATP6 (ATP synthase F0 subunit 6)
- CYP21A1 (cytochrome P450 family 21 subfamily A member 1)
- HSD3B1 (hydroxy-delta-5-steroid dehydrogenase, 3 beta- and steroid delta-isomerase 1)
- GPI (glucose-6-phosphate isomerase)
- COX6A1 (cytochrome c oxidase subunit 6A1)
- LAMP2 (lysosomal associated membrane protein 2)
- ABCB1 (ATP-binding cassette, sub-family B (MDR/TAP), member 1)
- CHGB (chromogranin B)
- DDX39B (DExD-box helicase 39B)
- SPARC (secreted protein acidic and cysteine rich)
- SCARB1 (scavenger receptor class B member 1)
- MUC13 (mucin 13, cell surface associated)
- SON (SON DNA and RNA binding protein)
- ITM2B (integral membrane protein 2B)
- CYP11A1 (cytochrome P450 family 11 subfamily A member 1)
- ACTA2 (actin alpha 2, smooth muscle)
- RPS4X (ribosomal protein S4 X-linked)
- SAT1 (spermidine/spermine N1-acetyltransferase 1)
- LGALSL (galectin like)
- ND4 (NADH dehydrogenase subunit 4)
- CYTB (cytochrome b)
- TMBIM6 (transmembrane BAX inhibitor motif containing 6)
- HSPA8 (heat shock protein family A (Hsp70) member 8)
- GAPDH (glyceraldehyde-3-phosphate dehydrogenase)
- NFAT5 (nuclear factor of activated T cells 5)
- SDCBP (syndecan binding protein)
- ND3 (NADH dehydrogenase subunit 3)
- DAB2 (DAB adaptor protein 2)
- EEF1A1 (eukaryotic translation elongation factor 1 alpha 1)
- COL6A1 (collagen type VI alpha 1 chain)
- ACTB (actin beta)
- ENPP2 (ectonucleotide pyrophosphatase/phosphodiesterase 2)
- EIF4H (eukaryotic translation initiation factor 4H)
- NUDT3 (nudix hydrolase 3)
- ATP8 (ATP synthase F0 subunit 8)
- CYB5B (cytochrome b5 type B)
- ND5 (NADH dehydrogenase subunit 5)
- LSM1 (LSM1 homolog, mRNA degradation associated)
- RPS3 (ribosomal protein S3)
- PGK1 (phosphoglycerate kinase 1)
- TUBA4A (tubulin alpha 4a)
- CFL1 (cofilin 1)
- JAK1 (Janus kinase 1)
- COX1 (cytochrome c oxidase subunit I)
- RPL4 (ribosomal protein L4)
- FBXO21 (F-box protein 21)
- B2M (beta-2-microglobulin)
- A2M (alpha-2-macroglobulin)
- ANKRD17 (ankyrin repeat domain 17)
- ITM2C (integral membrane protein 2C)
- APP (amyloid beta precursor protein)
- IGF2 (insulin like growth factor 2)
